# HDX (highly divergent homeobox)

Organism: Homo sapiens
Source: ChEA3 tissue library, breast
Content: genes co-expressed with the factor in samples of this tissue

Co-expressed genes (300):
SLFN12 ELL2 ACSL4 TMX3 CEP170 ZNF658 EOGT AC084219.2 ITGB1 UBA6 RTTN FBXO30 PRNP ATP10D NRG1 GLIPR1 FMNL2 GALNT13 TMED5 SGCB FAT1 UBR1 PDCD1LG2 DYRK3 RP11-46B11.2
EXTL2 DCBLD2 PAM SCGB1D1 ZNF189 IL1RAP TRAPPC11 RP11-758G22.2 GAPDHP24 ARSJ SETP7 FNDC3A PHKBP2 RP3-419C19.2 PGAM3P RP11-15D14.2 RP11-511B23.4 RP11-123J14.1 LAMP2 CTC-498M16.3 CCT4P1 PRRG1 ZFP28 RP11-529G21.3 NXPE2P1
NT5E KCTD9 HMGB1P46 RP4-590F24.1 IFNWP19 ZKSCAN8P1 OR5B17 RP11-536C10.21 ENTPD7 DOCK4 PIWIL4 RPL36P19 EVC2 RP5-1166A24.1 SACS RP11-252O18.3 RPS15AP27 STAM RPL36AP55 MESTP1 KDSR ADAM9 AC009506.2 CLIC4 OSMR
KDM4C BMP2K PDZD8 CTTNBP2NL RPS27P14 IQGAP1 ACTR8 CHM BP-2171C21.6 BMS1P9 ATP2C1 SMARCE1P6 PANX1 NRBF2 KCNQ5 RCBTB1 STARD4 OPTN HTR7 SLC39A14 ABL2 SPART RP11-486O13.3 LIG4 FRMD6
RPL31P12 RP11-486G15.1 CHST3 GS1-115G20.2 IFNE HNRNPA3P14 LPCAT2 TOR1AIP1 C21orf91 PHLDB2 UAP1 CH507-42P11.1 DZIP1 SOCS6 EBAG9P1 MAP3K4 ENC1 OR7E16P BBS7 CT45A7 GLS SERPINE2 ASPH SERPINB8 PBRM1
RPS27AP2 SLC71A1 PPP1R14BP2 DCBLD1 TNFRSF10D FNDC3B MAN2A1 SLC36A4 DCLK2 SLC16A1 BBS9 SLC35F3 ITGA2 CTSB CAST OR7E31P PTGS2 AC073410.1 ABHD6 USO1 GTF2IP9 HYCC1 LUZP1 PKD2 RP3-423B22.5
DSC2 DSE GSPT2 GDI2P2 EXT1 TMEM252 GOLGA8O RNF217 CLCA4 ZNF839P1 AP3B1 TENM2 ITGA6 GPR180 EIF4EBP1P1 AC005307.3 CSNK1A1L CDCP1 IGF2R PLAU ALS2 P3H2 SLC9A6 GJA9 MTCYBP23
UHRF2 MINPP1 MCPH1 MARK1 CNTN3 MET CDK6 C1GALT1 SUGT1P1 CDH13 AC005822.1 SLC39A10 ZNF112 EMC1 BIVM-ERCC5 NR3C1 PDGFC CCNA1 PLA2G4A SH2D5 CLMP RSPRY1 EXT2 SAMD8 BRWD3
UBA3 FOXR2 TPST1 FKBP7 RP11-757F18.3 ENTPD3 RAB3GAP2 FN1 GNG12 PLAA LRP12 CPA4 SNHG28 PIKFYVE ADAM17 FOXE1 AC012065.5 HSD17B12 PAFAH1B1 ZFP69 EHBP1 CRYBG3 ANKRD13C MALT1 ACVR1
ANXA5 MTMR9 RPS6KC1 RP11-215A21.2 DENND6A LRAT GUCA1B ATP1B3 TTC13 SPRED1 GLMN MYH15 ANTXR2 PLOD2 SLC20A1 SLC6A15 FST BICD2 ZNF679 DKK3 SLC2A1 MMP10 ETV5 RP11-686D22.7 UBLCP1
MAP7D1 CCDC50 ARHGAP21 P4HA1 AFF4 AGAP14P RANBP6 CTD-2026G22.1 GALNT1 TMEM154 DSC3 FGF16 RP11-120B7.1 CERS3 TMSB15B CYP39A1 TNNT3 KIRREL1 RP11-321A17.3 DIS3 BPGM SLC30A1 SLN LAMB3 SMARCAD1
QKI AC138517.4 UBASH3B FHOD3 LIMA1 FAT2 ERLIN1 EPG5 PTPN14 ADAMTS3 RGMB CTSV SLC5A3 KIF5B GOPC ARSI ITGA3 ZNF569 HAS3 WNT5B EVA1A DNAJB4 PNMA8A HTRA1 MSANTD4
